ZNF485 (Homo sapiens): relations recorded in MSigDB transcription factor motif sets

ZNF485 has its expression controlled by FOXA1; GABPA; GABPB2; GATA1; GFI1; HNF4A; HOXA5; LEF1; MAZ; MEIS1; NKX2-1; PITX2; POU2F1; PPARA; RREB1; RUNX2; SRF; STAT4; STAT6; TAL1; TCF3; TCF4; TEF.